biogenic amine metabolic process
Canis lupus familiaris, Gene Ontology annotations

The chemical reactions and pathways occurring at the level of individual cells involving any of a group of naturally occurring, biologically active amines, such as norepinephrine, histamine, and serotonin, many of which act as neurotransmitters.

Identifier: GO:0006576
Synonyms: biogenic amine metabolism; cellular biogenic amine metabolic process
Parent terms: is a amine metabolic process
Child terms with annotated genes: histamine metabolic process (4); catecholamine metabolic process (13); polyamine metabolic process (13); biogenic amine biosynthetic process (18); phenylethylamine metabolic process (1)
Aspect: biological process
Evidence codes: IEA electronic annotation

Genes annotated directly (2):
- MAOA (monoamine oxidase A): involved in, IEA
- MAOB (monoamine oxidase B): involved in, IEA

Further genes annotated to more specific terms (30):
HDC TGFB2 PRG3 PAOX A0A8I3S269 AZIN1 SLC1A1 TH DDC MOXD2 A0A8I3QGQ6 COMT RNF180 SULT1A1 AMD1 ODC1 SMOX SRM HNMT EDNRA SMS DBH TOMT SAT1 AZIN2
DHPS MOXD1 TRH A0A8I3RX35 DAO
